Organism: Homo sapiens
Source: Enrichr library Rare Diseases AutoRIF ARCHS4 Predictions
Set type: genes associated with a disease
Resource: https://amp.pharm.mssm.edu/geneshot/

Genes (200):
AC009336.19, ACIN1, ADAMTSL1, ADGRA2, ADGRA3, ADRA2C, AGT, AKT1, AL589743.1, ALB, AMBP, AMH, ANKRD13B, ANKRD52, AP3D1, APOH, ARFGAP1, ARHGAP35, ARHGEF17, ASGR1, ATN1, ATXN2L, BCAM, BRD2, C4A,
C4B, CACNA1H, CAMSAP3, CASKIN2, CDC42BPB, CDC42EP1, CDC50B, CDH24, CDK16, CFI, CHD3, CHERP, CIC, COL18A1, COL27A1, COL5A2, CSNK1E, CUL7, DCHS1, DKK2, DOCK6, DVL3, ECHDC2, EMILIN3, EPHA5,
EPHB4, ERF, ESRP2, F11, F2, FAM222A, FBRSL1, FBXL19, FBXO17, FGFR4, FKBP10, FOXC1, FOXK2, FOXP4, FTCD, FZD1, GPS1, GTF3C1, HCFC1, HNRNPUL1, HOXB3, HOXC11, HOXC4, HOXD1, HOXD10,
HOXD11, HOXD13, HOXD3, HOXD4, HOXD8, HOXD9, HPN, HS6ST1, ILF3, INPPL1, INTS1, INTS3, IRS4, ITIH2, ITIH3, KAT2A, KCTD15, KDELR1, KDM5C, KIF12, KIF26A, KMT2B, LAMA5, LAMB2, LARP1,
LRP3, LRP5, LTBP3, MAST2, MAZ, MEOX2, MICAL3, MLXIPL, MNX1, MST1, MST1L, MTA1, MTCL2, NCKAP5L, NCOR2, NFATC4, NFIC, NID1, NPIPA1, NR2F1, NR2F2, NT5DC2, NUMA1, OBSL1, OSR1,
PCDHGB1, PCGF2, PCOLCE, PEG3, PIK3R2, PKD1P1, PKD1P6, PLCG1, PLEKHH3, PLXNA3, PLXNB1, PNMA5, POGZ, POLR2A, POU4F2, PRDM6, PROC, PRODH2, PRR12, PRRC2A, PRRC2B, PTK7, PTMS, PTOV1, RAI1,
RP11-1212A22.1, RP11-958N24.1, RP6-24A23.6, SAMD11, SAMD4B, SCARB1, SCARF2, SCN4B, SERPINA5, SERPINF2, SETD1A, SF3A2, SGSM2, SH3PXD2A, SIN3B, SIX1, SKI, SLC12A4, SLC26A1, SLC2A4RG, SMARCA4, SMO, SNRNP70, SOSTDC1, SOX12,
SRCAP, SRRM2, SULT2A1, TAOK2, TBC1D16, TBX2, TBX3, TLE2, TMTC2, TNPO2, TNRC18, TNS2, TRRAP, TSPAN9, UBA1, ULK1, USP22, WIZ, ZC3H7B, ZCCHC14, ZNF503, ZNF703, ZNF704, ZNF768, ZSWIM8

Gene set: Patella hypoplasia mental retardation
